Gene set: TG(18:2(9Z,12Z)/20:1(11Z)/20:3n6)
Species: Homo sapiens
Database: Harmonizome dataset HMDB Metabolites of Enzymes
Link: http://www.hmdb.ca/metabolites/HMDB52564
Set type: metabolite
Association: protein-metabolite associations by manual literature curation
Measurement: association by literature curation

Genes (34):
APOA1, APOA4, APOA5, APOB, APOC3, APOE, CD36, CEL, CES1, CETP, CPT1A, CPT1B, CPT2, DGAT1, DGAT2, LIPA, LIPC, LIPE, LIPF, LIPG, LPL, MGLL, MOGAT1, MOGAT2, MOGAT3,
MTTP, P4HB, PLB1, PNLIP, PNLIPRP1, PNLIPRP2, PNPLA3, PNPLA4, SLC27A1
